Organism: Rattus norvegicus
Source: miEAA, GO Annotations indirect mature

microRNAs (14):
- rno-miR-125a-5p
- rno-miR-132-3p
- rno-miR-139-5p
- rno-miR-190a-5p
- rno-miR-199a-5p
- rno-miR-21-5p
- rno-miR-27b-3p
- rno-miR-290
- rno-miR-29a-3p
- rno-miR-29b-3p
- rno-miR-338-3p
- rno-miR-34a-3p
- rno-miR-34a-5p
- rno-miR-664-3p

microRNA set: protein catabolic process (GO:0030163)
